Organism: Canis lupus familiaris
Source: Gene Ontology annotations
Aspect: biological process
Evidence codes: IBA biological aspect of ancestor; IEA electronic annotation

Genes annotated directly (3):
- USH2A (usherin): involved in, IEA
- NEUROD4 (neuronal differentiation 4): involved in, IEA
- TFAP2B (transcription factor AP-2 beta): involved in, IEA

Genes annotated directly: involved in, IBA; IEA (14):
NEUROD2, BHLHE23, ASCL2, OLIG1, NEUROG3, OLIG2, BHLHE22, NEUROD6, ATOH7, NEUROG1, NEUROD1, ASCL1, NEUROG2, ATOH1

Genes annotated directly: involved in, IBA (4):
- PAX4 (paired box 4)
- PAX5 (paired box 5)
- MYO7A (myosin VIIA)
- PAX8 (paired box 8)

Further genes annotated to more specific terms (177):
FOXE3, LCTL, HES5, PMEL, PHACTR4, EPHA4, GABRB3, DZANK1, FREM2, MEIS2, GJB2, GABRB2, ANGPTL7, CRYBA4, TMEM132E, TMIE, BLOC1S3, HMX3, PXDN, NECTIN3, SDK2, RP1L1, ABCB5, NHS, POC5,
BFSP1, SH3PXD2B, OTOP1, HDAC1, RD3, CRYBA2, CRYGD, CYP26B1, SAMD7, CRYGA, HIPK2, SCO2, MED1, HOXA1, SIX6, FBN1, CRYBB3, MFAP5, EYA1, CALB1, SOX11, DRD2, KRT12, CRYAA, MYO3B,
SAXO6, GABRA5, ZHX2, PTF1A, PBX2, PDE6A, SLC1A1, LRIG1, BMPR2, LOC609894, SMCHD1, PRICKLE1, TMOD1, STRA6, SIX3, LHX3, ADAM10, LHX1, PDZD7, PROM1, TENM3, MCM2, CRYGC, FZD4, POU3F4,
ZDHHC16, LRP5, HSF4, THY1, CLDN3, KCNQ1, FZD5, IFT88, NIPBL, CEP290, ATP8B1, LAMA1, MEIS1, SLC4A7, CRYBB1, C12orf57, PBX1, BMP7, CRYBG3, TGFB2, A0A8I3N3D5, CRYGS, PAX6, TBX2, EDNRA,
PDGFRA, DCX, FBN2, EPHA2, PRSS56, INHBA, TWIST1, NF2, KCNMA1, CLDN19, GRXCR1, OPN5, CRYGB, SOX12, PDE6B, LRIG3, ATF4, ATF6, NKX2-6, TH, CRB1, MSX1, SLC6A3, TTC39C, INTU,
NOG, ATP2B2, IFT122, SOX4, RPGRIP1, USH1C, TPRN, GATA3, SOBP, RP1, TDRD7, MYO6, ROR1, EPHB2, SOX9, PBX3, TBC1D32, ALDH1A3, RDH13, CLRN2, TIFAB, PDGFRB, OSR1, OPN4, CHD7,
WHRN, CRYBB2, PCDH15, MAB21L1, PROX1, RPGRIP1L, NRL, CRYGN, ZNF513, CRYBA1, GSC, MAB21L2, CRB2, CPAMD8, RPGR, SIX4, SMARCD3, WNT10A, JAG2, SMG9, RS1, MAF, GDF3, JAG1, COL4A1,
PLS1, MFAP2

GO term: sensory organ development
The process whose specific outcome is the progression of sensory organs over time, from its formation to the mature structure.
Identifier: GO:0007423
Synonyms: sense organ development
Parent terms: is a animal organ development
Child terms with annotated genes: eye development (129); ear development (53); nose development (6); tongue development (6); neuromast development (1); otic vesicle development (1); sensory organ morphogenesis (79)
